Organism: Homo sapiens
Source: miEAA, miRTarBase mature

microRNAs (3):
hsa-miR-3146, hsa-miR-4733-5p, hsa-miR-676-5p

microRNA set: PGBD1
